Organism: Homo sapiens
Source: DSigDB
Evidence: Therapeutic Target Database

Inhibitor (6):
CA1, CA12, CA14, CA4, CA6, CA9

Compound: 7-Methoxycoumarin
